# PMC8359015-Table 1.xlsx-Sheet1-CREB1 CREB1

Organism: Homo sapiens
Source: Enrichr library Rummagene transcription factors
Set type: gene sets mined from supplementary tables of open-access papers
Resource: https://rummagene.com/

Genes (22):
PLG, IL1A, AVP, CXCL3, CXCL2, CD86, IL18R1, ITK, EIF2AK2, IRF1, CXCL9, CCL20, CXCR3, GDF11, PPP3CB, TNFRSF21, C3, KLRD1, CXCL1, IFNGR2, ANGPT1, IFNE

Study: PMC8359015
